# PHONEME AWARENESS

Organism: Homo sapiens
Source: Enrichr library GWAS Catalog 2025
Set type: genes mapped to variants associated with a trait
Resource: https://www.ebi.ac.uk/gwas

Genes (9):
- ARMC2 (armadillo repeat containing 2)
- CACNA2D1 (calcium voltage-gated channel auxiliary subunit alpha2delta 1)
- MECOM (MDS1 and EVI1 complex locus)
- NFE2L3 (NFE2 like bZIP transcription factor 3)
- PHF21B (PHD finger protein 21B)
- RASA3 (RAS p21 protein activator 3)
- SEMA6D (semaphorin 6D)
- SLC12A3 (solute carrier family 12 member 3)
- TM4SF20 (transmembrane 4 L six family member 20)
